# corrinoid adenosyltransferase activity

Organism: Mus musculus
Source: Gene Ontology annotations
Aspect: molecular function
Evidence codes: IBA biological aspect of ancestor; IEA electronic annotation; ISO sequence orthology

Catalysis of the reaction: 2 ATP + 2 corrinoid + reduced [electron-transfer flavoprotein] = 2 adenosylcorrinoid + 3 H+ + oxidized [electron-transfer flavoprotein] + 2 triphosphate. The corrinoid can be cob(II)yrinate a,c diamide, cob(II)inamide or cob(II)alamin.

Genes annotated directly (1):
- Mmab (methylmalonic aciduria (cobalamin deficiency) cblB type homolog (human)): enables, IBA; IEA; ISO; ISO PMID:12514191; 1 more

Identifier: GO:0008817
Parent terms: is a transferase activity, transferring alkyl or aryl (other than methyl) groups
